ZNF490 (zinc finger protein 490)
Homo sapiens, ChEA3 tissue library, ovary

Content: genes co-expressed with the factor in samples of this tissue

Co-expressed genes (300):
ZNF844, METTL2B, ZNF8, FTO, MORC4, ALG11, TMEM45A, MTRFR, TMEM212, NADSYN1, TOGARAM2, FAM221A, CTRC, SHOX, ZNF136, C4orf36, CTD-2192J16.20, ZNF471, ZBTB8A, ZNF445, ZPR1, KPNA5, WDPCP, ZNF713, CCDC90B,
ZNF426, CYSLTR1, MDM4, KCNJ14, TRIM72, RP11-745H7.1, RASEF, ZNF264, NTRK3, SAG, AC074019.2, CFAP97D1, ZNF154, FAM241A, BCL2L14, ZKSCAN3, CACNA1A, ADAMTSL3, ZNF101, SLC35E3, SULT1B1, OR7D2, RP1L1, MTND1P20, HLA-V,
NOPCHAP1, ZNF785, NIBAN3, ORC4, CLN3, CYP3A5, ZNF674, CTD-2192J16.17, PNLIPRP1, ANKS3, RPAP2, CFAP54, NEDD4, ZNF791, SLC51A, ZBTB25, CLN5, TBC1D8B, ZNF302, PCNX2, AC060834.2, HINFP, CDKL5, ODF2L, SLC71A3P,
HLA-DQA1, RHD, LGR6, ZNF26, PCDHA4, RP11-270M14.1, SUOX, ZNF506, ABRA, RPS6KA5, TMEM182, PEAK1, ZC3H8, TMEM105, RILPL2, ZNF483, ZNF587, GDPGP1, FRK, RP11-382D8.5, KLHL33, AGO3, AC008072.1, BLOC1S6, CACNA1D,
PGPEP1, ZNF383, NCALD, ZSCAN30, ZC3H11D, MIPOL1, ZNF397, RP11-124L9.2, GNRHR2, USHBP1, RP11-44M6.3, ATP7B, C2orf92, RP1-76C18.1, TLCD2, SSTR2, LRMDA, SLC38A6, GABPB2, ASTN2, MYO15A, NPIPB4, ZNF619, ZNF726, SLC27A1,
MTND4P27, PLEKHA3, SLC4A8, ZNF793, CFAP92, FSIP2, RPL14P1, INTU, NEGR1, MTND5P18, HNRNPA1P54, ASB3, KLRD1, SCD5, GLB1L3, RP11-956A19.1, SLFN5, RCSD1, IGKV1D-22, LPAR4, AP4S1, ZNF570, LRTOMT, RP11-478B11.2, RP11-44F14.1,
CD84, ZNF557, ADAM6, MTND5P17, ORAI2, TRAPPC9, ZNF585B, MPV17L, HEPACAM, XIRP1, IGFL4, NTMT2, CRYBB2P1, ADAM32, SLC12A9, PCDHGA1, PHF2, ZNF891, GDF6, PCDHGA8, MYOZ1, PGBD4, SLC39A6, RP11-428P16.2, GBP1P1,
ZNF767P, RP11-526A4.1, ZNF440, PEX26, SEC14L3, RP11-374I15.1, SLC12A5, GTF2IRD2B, MTCO1P43, RP11-229P13.2, APOL4, TUBGCP6, RP11-638I8.1, OR2Q1P, PHLDB1, KLKP1, STAT2, SFT2D2, ACTR3C, SPATA31G1, CCDC122, ZNF527, CALCRL, RP11-83A24.1, ARL5C,
COL16A1, CTSF, KNTC1, RNASE11, RP11-296O14.2, SH2D3A, CTC-209L16.1, RP11-177N22.2, FFAR1, AC016712.1, HELB, AGGF1P10, NCMAP, RP11-1149M3.2, AC002984.2, RP1-106C24.1, WDR97, MTND6P22, ABCC9, ZNF320, HOOK2, WHAMMP3, TSPAN11, IGLC7, FAM110D,
TSLIG3C, RP11-359P18.6, ATP5PDP2, SIGLEC27P, MTND5P14, RP11-97C18.1, RP11-402P6.5, MAGEB4, MTND5P31, RPL23AP62, CCDC127, POC1B, HMHB1, MAS1, PCSK7, SLC16A1P1, LST1, CBFA2T2, AC009541.1, ADAMTS4, BTBD7P1, TMEM192, PRNT, ZNF280D, ATAD3C,
STK33, ZFYVE9P1, CUBNP2, KCNK6, RP11-76H14.2, PSPN, ZNF382, PDLIM1P1, ZDHHC24, PXMP4, VASH2, DNAJA1P5, MTMR12, DPPA4, PRELP, FDPSP2, RP11-857B24.3, ATXN3, CHST12, SAMD12, CTD-2012B7.1, SLC17A7, ATP9B, IGHV1-17, GYG2P1,
SPRYD4, ANKRD26P4, CTC-499B15.1, TBCK, PGM5P2, OR7E46P, RP11-153M7.3, B4GALNT2, KIAA1328, DUSP19, FAM228B, PCDHGA9, PIPSL, TMEM266, CA5A, CICP8, AP1M1, AVPR1A, NUGGC, AFG1L, KB-226F1.5, KCNE4, P2RX7, LRRC69, OPHN1
